# transmembrane transporter activity

Organism: Dictyostelium discoideum
Source: Gene Ontology annotations
Aspect: molecular function
Evidence codes: IBA biological aspect of ancestor; IEA electronic annotation; ISS sequence or structural similarity

Enables the transfer of a substance, usually a specific substance or a group of related substances, from one side of a membrane to the other.

Genes annotated directly (2):
- DDB_G0282067 (cation diffusion facilitator family protein): enables, ISS
- ucpA (mitochondrial substrate carrier family protein): enables, ISS; IBA

Genes annotated directly: enables, IBA (22):
- abcH2 (hypothetical protein)
- tmem184C (transmembrane protein 184C)
- DDB_G0278161 (multi antimicrobial extrusion family protein)
- ucpB (mitochondrial substrate carrier family protein)
- tmem184D (transmembrane protein 184D)
- abcH1 (hypothetical protein)
- mcfX (mitochondrial substrate carrier family protein)
- tmem184A (transmembrane protein 184A)
- mcfA (mitochondrial substrate carrier family protein)
- DDB_G0289707 (DUF125 family protein)
- sfxn (tricarboxylate carrier family protein)
- tmem184E (transmembrane protein 184E)
- tmem184B (transmembrane protein 184B)
- mcfC (EF-hand domain-containing protein)
- DDB_G0292132 (multi antimicrobial extrusion family protein)
- DDB_G0289715 (hypothetical protein)
- DDB_G0277181 (hypothetical protein)
- mcfB (EF-hand domain-containing protein)
- DDB_G0285611 (hypothetical protein)
- mcfV (mitochondrial substrate carrier family protein)
- mcfG (mitochondrial carnitine/acylcarnitine carrier protein)
- DDB_G0279807 (hypothetical protein)

Genes annotated directly: enables, IEA (40):
ctrA ctrB ctrC DDB_G0267504 DDB_G0267582 DDB_G0267874 DDB_G0268784 DDB_G0269594 DDB_G0271894 DDB_G0272468 DDB_G0272550 DDB_G0274547 DDB_G0277515 DDB_G0277773 DDB_G0278265 DDB_G0278575 DDB_G0279943 DDB_G0280761 DDB_G0281513 DDB_G0281515 DDB_G0283439 DDB_G0284135 DDB_G0284377 DDB_G0284943 DDB_G0285299
DDB_G0286749 DDB_G0287003 DDB_G0287301 DDB_G0287423 DDB_G0287425 DDB_G0288435 DDB_G0289703 DDB_G0289771 DDB_G0290153 DDB_G0291279 DDB_G0291720 DDB_G0291888 DDB_G0292884 mfsd1 symA

Genes annotated directly: enables, IEA; IBA (27):
- comD (drug resistance transporter, EmrB/QacA subfamily protein)
- DDB_G0269964 (hypothetical protein)
- DDB_G0269978 (hypothetical protein)
- DDB_G0270586 (hypothetical protein)
- DDB_G0272192 (hypothetical protein)
- DDB_G0272783 (major facilitator superfamily protein)
- DDB_G0273195 (oxalate/formate antiporter)
- DDB_G0273735 (oxalate/formate antiporter)
- DDB_G0274487 (hypothetical protein)
- DDB_G0274807 (hypothetical protein)
- DDB_G0275773 (hypothetical protein)
- DDB_G0276429 (hypothetical protein)
- DDB_G0277167 (hypothetical protein)
- DDB_G0278261 (solute carrier family 2 member protein)
- DDB_G0279275 (hypothetical protein)
- DDB_G0281155 (sugar transporter family protein)
- DDB_G0282311 (MFS family protein)
- DDB_G0282945 (hypothetical protein)
- DDB_G0283191 (hypothetical protein)
- DDB_G0285511 (hypothetical protein)
- DDB_G0286151 (hypothetical protein)
- DDB_G0287843 (hypothetical protein)
- DDB_G0288535 (hypothetical protein)
- DDB_G0288717 (hypothetical protein)
- DDB_G0291824 (hypothetical protein)
- DDB_G0292432 (hypothetical protein)
- slc44a2 (solute carrier family 44 protein member 2)

Further genes annotated to more specific terms (287):
abcA1, abcA10, abcA11, abcA2, abcA3, abcA4, abcA5, abcA6, abcA7, abcA8, abcA9, abcB1, abcB2, abcB3, abcB4, abcB5, abcB6, abcB7, abcC1, abcC10, abcC12, abcC13, abcC14, abcC15, abcC2,
abcC3, abcC5, abcC6, abcC7, abcC8, abcC9, abcD1, abcD2, abcD3, abcG1, abcG10, abcG11, abcG12, abcG14, abcG15, abcG16, abcG17-1, abcG17-2, abcG18, abcG19, abcG2, abcG20, abcG21, abcG22, abcG23,
abcG24, abcG3, abcG4, abcG5, abcG6, abcG7, abcG8, abcG9, abcH3, abcH4, amtA, amtB, amtC, ancA, aqpA, arsB, atp1, atp5b, atp5C1, atp5D, atp5e, atp5O, atp6, atp7a, atp9,
bcs1lA, bcs1lB, CAX1, clcA, clcB, clcC, clcD, clcE, clcF, cox1/2, cox3, crtp1, crtp2, crtp3, ctaA, ctns, cxdA, cxgE, cxgS, cyc1, cytB, DDB_G0267508, DDB_G0267924, DDB_G0268060, DDB_G0268074,
DDB_G0268360, DDB_G0268478, DDB_G0268810, DDB_G0268862, DDB_G0269046, DDB_G0269220, DDB_G0269332, DDB_G0269590, DDB_G0269602, DDB_G0269864, DDB_G0270104, DDB_G0270160, DDB_G0270186, DDB_G0270422, DDB_G0271672, DDB_G0272220, DDB_G0272544, DDB_G0272636, DDB_G0272999, DDB_G0273091, DDB_G0273235, DDB_G0273675, DDB_G0273809, DDB_G0274069, DDB_G0274141,
DDB_G0274209, DDB_G0274331, DDB_G0274481, DDB_G0275061, DDB_G0275169, DDB_G0275297, DDB_G0275813, DDB_G0275815, DDB_G0275951, DDB_G0276259, DDB_G0276625, DDB_G0276663, DDB_G0276801, DDB_G0277007, DDB_G0277253, DDB_G0277263, DDB_G0277971, DDB_G0278047, DDB_G0278059, DDB_G0278609, DDB_G0278631, DDB_G0278675, DDB_G0279065, DDB_G0279183, DDB_G0279443,
DDB_G0281489, DDB_G0281643, DDB_G0281877, DDB_G0281921, DDB_G0282159, DDB_G0282801, DDB_G0282971, DDB_G0283155, DDB_G0283629, DDB_G0283633, DDB_G0283865, DDB_G0284605, DDB_G0284849, DDB_G0284893, DDB_G0284955, DDB_G0285541, DDB_G0285545, DDB_G0285587, DDB_G0285839, DDB_G0286043, DDB_G0286235, DDB_G0286429, DDB_G0286541, DDB_G0286611, DDB_G0286639,
DDB_G0287303, DDB_G0287319, DDB_G0287613, DDB_G0287617, DDB_G0287763, DDB_G0287959, DDB_G0288055, DDB_G0288929, DDB_G0289105, DDB_G0289423, DDB_G0289473, DDB_G0289701, DDB_G0289985, DDB_G0290253, DDB_G0290313, DDB_G0290647, DDB_G0290691, DDB_G0291107, DDB_G0291141, DDB_G0291275, DDB_G0291384, DDB_G0291554, DDB_G0292412, DDB_G0292424, DDB_G0292478,
DDB_G0292830, DDB_G0293074, DDB_G0295753, DDB_G0304561, ionA, iplA, kcnma1, mcfD, mcfE, mcfF, mcfI, mcfK, mcfL, mcfM, mcfN, mcfO, mcfP, mcfQ, mcfR, mcfS, mcfT, mcfU, mcfW, mcfY, mcfZ,
mmgt, nad1, nad11, nad2, nad3, nad4, nad4L, nad5, nad6, nad7, nad9, ndufs4, ndufs7, ndufs8, ndufv1, ndufv2, nhe1, nramp1, orfR1062, p2xA, p2xB, p2xC, p2xD, p2xE, p80,
patA, patB, porA, potA, rhgA, rhgB, rimA, sec61a, sec61g, sid1, tagA, tagB, tagC, tagD, timm17, tmem144A, tmem144B, tom40, tom7, ucpC, ucr, vatA, vatB, vatC, vatD-1,
vatD-2, vatE, vatF, vatH, vatM, vatP, wacA, xpr1, zntA, zntB, zntC, zntD

Identifier: GO:0022857
Parent terms: is a transporter activity
Child terms with annotated genes: amine transmembrane transporter activity (1); water transmembrane transporter activity (5); monoatomic ion transmembrane transporter activity (144); molybdate ion transmembrane transporter activity (1); arsenite transmembrane transporter activity (1); bicarbonate transmembrane transporter activity (1); carbohydrate transmembrane transporter activity (10); amino acid transmembrane transporter activity (19); polyamine transmembrane transporter activity (4); urea transmembrane transporter activity (1); nucleobase transmembrane transporter activity (2); choline transmembrane transporter activity (1); efflux transmembrane transporter activity (6); organophosphate ester transmembrane transporter activity (17); quaternary ammonium group transmembrane transporter activity (1); alcohol transmembrane transporter activity (1); nucleobase-containing compound transmembrane transporter activity (20); toxin transmembrane transporter activity (1); passive transmembrane transporter activity (51); active transmembrane transporter activity (156); macromolecule transmembrane transporter activity (10); oligopeptide transmembrane transporter activity (5); xenobiotic transmembrane transporter activity (5); carboxylic acid transmembrane transporter activity (16); modified amino acid transmembrane transporter activity (1); vitamin transmembrane transporter activity (3); lipid transmembrane transporter activity (3); azole transmembrane transporter activity (1); carbohydrate derivative transmembrane transporter activity (10); sulfur compound transmembrane transporter activity (13); arsenate ion transmembrane transporter activity (1); peptide transmembrane transporter activity (1)
